PMC7185565 F2a
Homo sapiens, Enrichr library PFOCR Pathways 2023

Study: PMC7185565
Set type: genes read from a pathway figure of a published paper
Resource: https://pfocr.wikipathways.org/

Genes (11):
CASK, DAAM1, DLG1, GIPC1, LRP5, LRP6, PATJ, PICK1, ROR2, SHANK3, TIAM1
